# lymphocyte mediated immunity

Organism: Homo sapiens
Source: Harmonizome dataset GO Biological Process Annotations 2015
Set type: biological process

Any process involved in the carrying out of an immune response by a lymphocyte. (Gene Ontology, GO_0002449)

Genes (54):
BCL10, BCL3, BTN3A2, BTN3A3, CADM1, CD27, CD46, CD55, CD74, CD8A, CEBPG, CLEC2A, CRTAM, CTSC, CTSH, DLG1, EMP2, EXO1, FAS, FCER1G, FOXP3, GATA3, GNL1, GZMB, HLA-DQB1,
HSPD1, IL4, IRF7, JAG1, KIR3DL1, KLRC2, KLRD1, LYST, MICA, MICB, MSH2, MYO1G, PRDX1, PRKCD, PTPN6, RAET1E, RAET1G, RAET1L, RNF19B, SLA2, SLAMF7, SLC11A1, TLR8, TUBB, TUBB4B,
ULBP1, ULBP2, ULBP3, ZP3

Link: http://amigo.geneontology.org/amigo/term/GO:0002449
